Organism: Rattus norvegicus
Source: miEAA, miRWalk GO mature

microRNAs (7):
rno-miR-30b-5p, rno-miR-130a-3p, rno-miR-290, rno-miR-30c-5p, rno-miR-30a-5p, rno-miR-30e-5p, rno-miR-382-5p

microRNA set: GO0060389 pathway restricted smad protein phosphorylation
